Organism: Homo sapiens
Source: Orphanet rare diseases and associated genes

Associated genes (1):
- HOXA1 (homeobox A1): disease-causing germline mutation(s), PMID:17875913

Disease: Bosley-Salih-Alorainy syndrome
Bosley-Salih-Alorainy syndrome (BSAS) is characterized by variable horizontal gaze dysfunction, profound and bilateral sensorineural deafness associated commonly with severe inner ear maldevelopment, cerebrovascular anomalies (ranging from unilateral internal carotid artery hypoplasia to bilateral agenesis), cardiac malformation, developmental delay and occasionally autism. The syndrome is caused by homozygous mutations in the HOXA1 gene (7p15.2) and is transmitted in an autosomal recessive manner. The syndrome overlaps clinically and genetically with Athabaskan brain dysfunction syndrome (ABDS,). However unlike ABDS, BSAS does not manifest central hypoventilation.
Identifier: ORPHA:69737
Parent terms: is a Rare syndrome with cardiac malformations; is a Congenital cranial dysinnervation disorder; is a Multiple congenital anomalies/dysmorphic syndrome-intellectual disability; is a Rare syndromic genetic deafness; is a Genetic multiple congenital anomalies/dysmorphic syndrome-intellectual disability
